Transcription factor: Naip3 (NLR family, apoptosis inhibitory protein 3)
Species: Mus musculus
Database: TransmiR v3, ChIP-seq

Level 1: binding at a predicted promoter (24):
mmu-mir-101c, mmu-mir-12188, mmu-mir-12193, mmu-mir-132, mmu-mir-15a, mmu-mir-16-1, mmu-mir-1941, mmu-mir-212, mmu-mir-3064, mmu-mir-3083b, mmu-mir-3089, mmu-mir-30d, mmu-mir-3473e, mmu-mir-5103, mmu-mir-6930, mmu-mir-6937, mmu-mir-6954, mmu-mir-7007, mmu-mir-7012, mmu-mir-7042, mmu-mir-7655, mmu-mir-7688, mmu-mir-8115, mmu-mir-8120

Level 2: binding at a promoter supported by high-throughput data (17):
mmu-mir-130b, mmu-mir-1894, mmu-mir-211, mmu-mir-301b, mmu-mir-3084-2, mmu-mir-324, mmu-mir-343, mmu-mir-5619, mmu-mir-664, mmu-mir-6908, mmu-mir-6994, mmu-mir-7054, mmu-mir-7058, mmu-mir-707, mmu-mir-7092, mmu-mir-7a-1, mmu-mir-8104
